Set: PMC10886007__F3
Species: Homo sapiens
Database: Harmonizome dataset PFOCR Pathway Figure Associations 2024
Description: TGFB/SMAD signaling pathway (Pathway Figure Optical Character Recognition, )
Study: PMC10886007
Link: https://pfocr.wikipathways.org/figures/PMC10886007__F3.html
Set type: pathway
Association: protein-pathway associations extracted from figures in published literature
Measurement: association by literature curation

Genes (11):
- SMAD6 (SMAD family member 6)
- SMAD3 (SMAD family member 3)
- SMAD7 (SMAD family member 7)
- SMAD5 (SMAD family member 5)
- BMP4 (bone morphogenetic protein 4)
- SMAD1 (SMAD family member 1)
- BMP2 (bone morphogenetic protein 2)
- SMAD4 (SMAD family member 4)
- SMAD2 (SMAD family member 2)
- GDF11 (growth differentiation factor 11)
- BMP7 (bone morphogenetic protein 7)
